# Hoxa10 (homeobox A10)

Organism: Mus musculus
Source: TFLink, small-scale evidence

Targets (9):
- Ccng1 (cyclin G1): inferred by curator [TRED]; PMID 17202159
- Ccng2 (cyclin G2): inferred by curator [TRED]; PMID 17202159
- Dkk1 (dickkopf WNT signaling pathway inhibitor 1): inferred by curator [TRRUST]; PMID 29087512, 17234739
- Gata1 (GATA binding protein 1): inferred by curator [TRRUST]; PMID 29087512, 17234739
- Gfi1 (growth factor independent 1 transcription repressor): inferred by curator [TRRUST]; PMID 29087512, 17234739
- Hlf (HLF transcription factor, PAR bZIP family): inferred by curator [TRRUST]; PMID 29087512, 17234739
- Mylk (myosin, light polypeptide kinase): inferred by curator [TRRUST]; PMID 15886193, 29087512
- Phgdh (3-phosphoglycerate dehydrogenase): inferred by curator [TRRUST]; PMID 29087512, 19778996
- Tdo2 (tryptophan 2,3-dioxygenase): inferred by curator [TRRUST]; PMID 29087512, 20959529
